GO term: negative regulation of circadian sleep/wake cycle, REM sleep
Species: Sus scrofa
Database: Gene Ontology annotations
Description: Any process that stops, prevents or reduces the duration or quality of rapid eye movement (REM) sleep.
Identifier: GO:0042322
Synonyms: down regulation of circadian sleep/wake cycle, REM sleep; down-regulation of circadian sleep/wake cycle, REM sleep; downregulation of circadian sleep/wake cycle, REM sleep; negative regulation of REM sleep
Parent terms: is a regulation of circadian sleep/wake cycle, REM sleep; is a negative regulation of circadian sleep/wake cycle, sleep
Regulates: negatively regulates circadian sleep/wake cycle, REM sleep
Aspect: biological process
Evidence codes: IEA electronic annotation

Genes annotated directly (1):
- GHRL (ghrelin and obestatin prepropeptide): involved in, IEA
